NOS1AP
Homo sapiens, Harmonizome dataset Pathway Commons Protein-Protein Interactions

nitric oxide synthase 1 (neuronal) adaptor protein. This gene encodes a cytosolic protein that binds to the signaling molecule, neuronal nitric oxide synthase (nNOS). This protein has a C-terminal PDZ-binding domain that mediates interactions with nNOS and an N-terminal phosphotyrosine binding (PTB) domain that binds to the small monomeric G protein, Dexras1. Studies of the related mouse and rat proteins have shown that this protein functions as an adapter protein linking nNOS to specific targets, such as Dexras1 and the synapsins. Alternative splicing results in multiple transcript variants encoding different isoforms. [provided by RefSeq, Sep 2009] (NCBI Entrez Gene Database, 9722)

Link: http://www.ncbi.nlm.nih.gov/gene/9722
Set type: interacting protein
Association: protein-protein associations from low-throughput or high-throughput protein-protein interaction data
Measurement: association by data aggregation

Genes (10):
- APP (amyloid beta precursor protein)
- RASD1 (ras related dexamethasone induced 1)
- SYN3 (synapsin III)
- SYN2 (synapsin II)
- LRP8 (LDL receptor related protein 8)
- LRP1 (LDL receptor related protein 1)
- LRP2 (LDL receptor related protein 2)
- NOS1 (nitric oxide synthase 1)
- PTPRN (protein tyrosine phosphatase receptor type N)
- SYN1 (synapsin I)
